# Gastric lymphoma

Organism: Homo sapiens
Source: Enrichr library Rare Diseases GeneRIF Gene Lists
Set type: genes associated with a disease
Resource: https://www.ncbi.nlm.nih.gov/gene/about-generif

Genes (17):
TNFSF13, JAK2, VEGFA, MYC, GSTP1, GSTT1, CDH1, BCL6, GSTM1, TNF, MIR203A, ABL1, TLR4, TOP2A, ITGAE, CXCR3, MALT1
